Compound: PD228234
Species: Homo sapiens
Database: Probes & Drugs

Targets (9):
- DNAB: biochemical pActivity 4.27
- KDM4E (lysine demethylase 4E): biochemical pActivity 4.5
- HSD17B10 (hydroxysteroid 17-beta dehydrogenase 10): biochemical pActivity 4.4
- RAD51 (RAD51 recombinase): biochemical pActivity 5.94
- CASP1 (caspase 1): biochemical pActivity 4.5
- ALDH1A1 (aldehyde dehydrogenase 1 family member A1): biochemical pActivity 4.4
- KMT2A (lysine methyltransferase 2A): biochemical pActivity 4.65
- MEN1 (menin 1): biochemical pActivity 4.65
- SMN1 (survival of motor neuron 1, telomeric): biochemical pActivity 5.2
